# histone H3K4 demethylase activity

Organism: Mus musculus
Source: Gene Ontology annotations
Aspect: molecular function
Evidence codes: IBA biological aspect of ancestor; IDA direct assay; IEA electronic annotation; IMP mutant phenotype; ISO sequence orthology; ISS sequence or structural similarity

Catalysis of the removal of a methyl group from a modified lysine residue at position 4 of the histone H3 protein.

Genes annotated directly (8):
- Kdm1a (lysine (K)-specific demethylase 1A): enables, IMP PMID:24217620; ISS; IEA; ISO; 1 more
- Kdm5c (lysine demethylase 5C): enables, IDA PMID:23246292; ISO; IEA
- Kdm5a (lysine demethylase 5A): enables, IMP PMID:18483221; IEA
- Kdm5d (lysine demethylase 5D): enables, ISO; IEA
- Riox2 (ribosomal oxygenase 2): enables, IBA
- Kdm1b (lysine (K)-specific demethylase 1B): enables, IDA PMID:19407342; IDA PMID:19727073
- Riox1 (ribosomal oxygenase 1): enables, IBA
- Kdm5b (lysine demethylase 5B): enables, IDA PMID:17320160; IEA; ISO

Identifier: GO:0032453
Synonyms: histone demethylase activity (H3-K4 specific); histone demethylase activity (H3K4-specific); histone H3-K4 demethylase activity; histone H3-methyl-lysine-4 demethylase activity
Parent terms: is a histone H3 demethylase activity
Child terms with annotated genes: histone H3K4me/H3K4me2/H3K4me3 demethylase activity (5); FAD-dependent H3K4me/H3K4me3 demethylase activity (2)
